urinary bladder smooth muscle contraction
Homo sapiens, Harmonizome dataset GO Biological Process Annotations 2023

A process in which force is generated within smooth muscle tissue, resulting in a change in muscle geometry. This process occurs in the urinary bladder. Force generation involves a chemo-mechanical energy conversion step that is carried out by the actin/myosin complex activity, which generates force through ATP hydrolysis. The urinary bladder is a musculomembranous sac along the urinary tract. (Gene Ontology, GO_0014832)

Link: http://amigo.geneontology.org/amigo/term/GO_0014832
Set type: biological process
Association: gene-biological process associations from curated gene annotations
Measurement: association by literature curation

Genes (2):
ATP2B4, KCNMA1
